Disease: pigmentation disease
Species: Homo sapiens
Database: Alliance of Genome Resources disease annotations
Description: A skin disease that is characterized by discoloration of the skin.
Identifier: DOID:10123
Synonyms: Ito Syndrome; Pigmentation Disorder; Pigmentation Disorders; Schamberg's disease; Schamberg disease; Schambergs disease
Parent terms: is a skin disease; is a Pathologic Processes
Child terms with annotated genes: xeroderma pigmentosum (12); yellow nail syndrome (1); ADULT syndrome (1); dyschromatosis symmetrica hereditaria (1); dyschromatosis universalis hereditaria (2); Griscelli syndrome (5); inflammatory poikiloderma with hair abnormalities and acral keratoses (1); X-linked reticulate pigmentary disorder (1); terminal osseous dysplasia (1); Bloch-Sulzberger syndrome (2); Partington syndrome (1); neonatal jaundice (5); acanthosis nigricans (4); Cafe-au-Lait Spots (2); Hyperpigmentation (14); Waardenburg Syndrome Type 4 (3); Hypopigmentation (79)
Evidence codes: IAGP association of genotype and phenotype; IEA electronic annotation; IEP expression pattern

Associated genes (6):
- VDR (vitamin D receptor): implicated, IAGP PMID:19105801
- MMP9 (matrix metallopeptidase 9): implicated, IAGP PMID:17346338
- EDNRB (endothelin receptor type B): implicated via orthology, IEA based on Ednrb (Rno)
- RAB27A (RAB27A, member RAS oncogene family): implicated, IAGP PMID:12531900
- MC1R (melanocortin 1 receptor): implicated, IAGP; IAGP PMID:11030758
- ELN (elastin): marker, IEP PMID:8040608

Associated genes: implicated, IAGP (10):
KITLG IRF4 TYRP1 OCA2 SLC45A2 TYR TPCN2 ASIP HERC2 SLC24A4

Further genes annotated to more specific terms (117):
BLOC1S2, CCL5, ARX, ABCC2, SLC7A11, HPS6, SPRED1, HLA-DRB1, TP63, HPS1, SLCO1A2, SLC24A5, BLOC1S6, HGF, ESR1, WDFY4, ABCB6, CACNA1F, HPS3, HPS5, RDX, LRMDA, RAB38, NLRP1, DDB2,
IL13, SNAI2, CAT, ADAM10, CAST, ERCC2, ERCC1, BLOC1S3, IL4, C4A, FGFR2, DTNBP1, FOXD3, POLH, BLOC1S4, AP3B1, KRT5, NSF, TERF2, FGFR3, POLA1, LTV1, HSPA1A, GPR143, FLNA,
SNAPIN, SOX10, BLOC1S5, ERCC4, MITF, KXD1, BLOC1S1, PSMB9, SOD2, CCZ1, PLCD1, TGFB1, CTLA4, TLR4, DCT, SASH1, TLR2, PTPN11, POGLUT1, EDN3, NSDHL, TBC1D4, IL1A, KRT14, IFNG,
STK11, IKBKG, TNF, RABGGTA, XPA, HLA-DQB1, MBL2, RAF1, AP3D1, COMT, IL2, MYO5B, NCSTN, CXCR4, ERCC5, SLC2A3, IL17A, NSMAF, HLA-DQA1, NF1, DDB1, KIT, G6PD, ADAR, CCZ1B,
WDFY3, PTPN22, VPS33A, HPS4, MYO5C, DSTYK, ERCC3, XPC, MYG1, MLPH, ABCC3, LYST, MYO5A, CELSR1, POFUT1, BRAF, ERCC6
